Organism: Homo sapiens
Source: miEAA, NPInter mature

microRNAs (30):
hsa-miR-6884-5p hsa-miR-371a-3p hsa-miR-106b-3p hsa-miR-93-3p hsa-miR-4295 hsa-miR-425-5p hsa-miR-487b-3p hsa-miR-6893-3p hsa-miR-449a hsa-miR-449b-3p hsa-miR-130b-3p hsa-miR-542-3p hsa-miR-3666 hsa-miR-130a-3p hsa-miR-34c-5p hsa-miR-367-3p hsa-miR-491-3p hsa-miR-370-3p hsa-miR-34a-3p hsa-miR-519d-3p hsa-miR-494-3p hsa-miR-296-3p hsa-miR-485-3p hsa-miR-186-3p hsa-miR-20b-3p
hsa-miR-526b-3p hsa-miR-454-3p hsa-miR-301a-3p hsa-miR-106a-3p hsa-miR-301b-3p

microRNA set: RP11-30K9.5
